Organism: Rattus norvegicus
Source: Alliance of Genome Resources disease annotations
Evidence codes: IDA direct assay; IEA electronic annotation; IEP expression pattern; IMP mutant phenotype

Associated genes (52):
- Aifm1 (apoptosis inducing factor, mitochondria associated 1): marker, IEP PMID:17029665
- Ak1 (adenylate kinase 1): marker, IEP PMID:17611631
- Apaf1 (apoptotic peptidase activating factor 1): marker, IEP PMID:17029665
- Ar (androgen receptor): implicated, IDA PMID:17049844
- Atp5f1a (ATP synthase F1 subunit alpha): marker, IEP PMID:20850499
- Bax (BCL2 associated X, apoptosis regulator): marker, IEP PMID:17029665
- Bcl2 (BCL2, apoptosis regulator): marker, IEP PMID:17029665
- Cast (calpastatin): marker, IEP PMID:28800153
- Cav1 (caveolin 1): implicated via orthology, IEA based on CAV1 (Hsa)
- Ccng1 (cyclin G1): marker, IEP PMID:14638460
- Cebpb (CCAAT/enhancer binding protein beta): marker via orthology, IEA based on CEBPB (Hsa)
- Cfl1 (cofilin 1): marker, IEP PMID:24711688
- Chuk (component of inhibitor of nuclear factor kappa B kinase complex): implicated, IMP PMID:18827022
- Col1a2 (collagen type I alpha 2 chain): marker, IEP PMID:17916675
- Crhr2 (corticotropin releasing hormone receptor 2): implicated, IDA PMID:21235761
- Ctsl (cathepsin L): marker, IEP PMID:16928772
- Dag1 (dystroglycan 1): marker, IEP PMID:12107060
- Dmd (dystrophin): marker, IEP PMID:12107060
- Eif2b5 (eukaryotic translation initiation factor 2B subunit epsilon): implicated, IDA PMID:15187001
- Eif2s1 (eukaryotic translation initiation factor 2 subunit alpha): marker, IEP PMID:15187001
- Endog (endonuclease G): marker, IEP PMID:15650125
- Fabp4 (fatty acid binding protein 4): marker, IEP PMID:14638460
- Fbxo32 (F-box protein 32): implicated, IDA PMID:11679633
- Fis1 (fission, mitochondrial 1): marker, IEP PMID:23220115
- Foxo4 (forkhead box O4): marker, IEP PMID:16870627
- Ghr (growth hormone receptor): marker, IEP PMID:12865352; IEP PMID:14638460
- Hfe (homeostatic iron regulator): implicated via orthology, IEA based on HFE (Hsa)
- Homer2 (homer scaffold protein 2): marker, IEP PMID:23076792
- Hsf1 (heat shock transcription factor 1): implicated, IDA PMID:21983076
- Hsp90ab1 (heat shock protein 90 alpha family class B member 1): marker, IEP PMID:21639837
- Igf1 (insulin-like growth factor 1): marker via orthology, IEA based on IGF1 (Hsa)
- Ikbkb (inhibitor of nuclear factor kappa B kinase subunit beta): implicated, IMP PMID:18827022
- Il6 (interleukin 6): marker via orthology, IEA based on IL6 (Hsa)
- Kras (KRAS proto-oncogene, GTPase): marker, IEP PMID:14638460
- Mfn2 (mitofusin 2): marker, IEP PMID:23220115
- Mstn (myostatin): marker, IEP PMID:15738643; IEP PMID:15758361
- Mtmr4 (myotubularin related protein 4): marker, IEP PMID:19125695
- Mtor (mechanistic target of rapamycin kinase): implicated, IMP PMID:19260063
- Nedd4 (NEDD4 E3 ubiquitin protein ligase): marker, IEP PMID:19125695
- Nfkbia (NFKB inhibitor alpha): marker, IEP PMID:15665035
- Nr3c1 (nuclear receptor subfamily 3, group C, member 1): marker, IEP PMID:17622304
- Opa1 (OPA1, mitochondrial dynamin like GTPase): marker, IEP PMID:23220115
- Ppargc1a (PPARG coactivator 1 alpha): marker, IEP PMID:16870628
- Relb (RELB proto-oncogene, NF-kB subunit): implicated, IDA PMID:11919155
- Rps6kb1 (ribosomal protein S6 kinase B1): marker, IEP PMID:17885021
- Serpine1 (serpin family E member 1): marker, IEP PMID:19574431
- Sgca (sarcoglycan, alpha): marker, IEP PMID:12107060
- Tfrc (transferrin receptor): marker, IEP PMID:18395385
- Tgif1 (TGFB-induced factor homeobox 1): marker, IEP PMID:14718385
- Timm23 (translocase of inner mitochondrial membrane 23): marker, IEP PMID:20943961
- Tomm20 (translocase of outer mitochondrial membrane 20): marker, IEP PMID:20943961
- Trim63 (tripartite motif containing 63): marker, IEP PMID:11679633

Further genes annotated to more specific terms (5):
- Zc4h2 (zinc finger C4H2-type containing)
- Slc16a2 (solute carrier family 16 member 2)
- Dysf (dysferlin)
- Ano5 (anoctamin 5)
- Pip5k1c (phosphatidylinositol-4-phosphate 5-kinase type 1 gamma)

Disease: muscular atrophy
Derangement in size and number of muscle fibers occurring with aging, reduction in blood supply, or following immobilization, prolonged weightlessness, malnutrition, and particularly in denervation.
Identifier: DOID:767
Synonyms: amyotrophia; muscle atrophies; Muscle Atrophy; muscle wasting; Muscular Atrophies; Neurogenic Muscular Atrophies
Parent terms: is a myopathy; is a Neuromuscular Manifestations; is a Atrophy
Child terms with annotated genes: Allan-Herndon-Dudley syndrome (1); lethal congenital contracture syndrome 3 (1); Wieacker-Wolff syndrome (1); Miyoshi muscular dystrophy (2)
